Set: regulation of actin cytoskeleton organization (GO:0032956)
Species: Caenorhabditis elegans
Database: WormEnrichr library Coexpression Predicted GO Biological Process 2018
Set type: genes predicted for the term from their co-expression with genes already linked to it

Genes (200):
aat-3, aex-3, afd-1, ajm-1, alg-1, apa-2, apb-1, apl-1, aqp-2, ark-1, asd-2, atf-2, atgp-1, B0198.3, bicd-1, blmp-1, bug-1, C17H11.6, cam-1, cbp-1, ccep-290, cdh-3, cdh-4, ced-11, ceh-20,
ceh-48, ceh-6, cfi-1, cgef-1, chd-3, che-3, clec-78, cnt-2, cog-1, coh-1, col-121, col-76, col-99, crb-1, csk-1, cst-1, cst-2, cwn-1, cwn-2, daf-1, daf-19, daf-3, ddr-1, deb-1, dep-1,
dgn-1, dlg-1, dpy-14, dpy-17, dpy-22, dpy-23, dpy-27, dsh-1, dyf-19, dys-1, ebax-1, efn-2, efn-4, egl-19, egl-27, egl-30, egl-44, egl-46, elks-1, exc-7, eya-1, F14B4.1, F43B10.1, F47G4.4, fmi-1,
frm-2, frm-3, ftt-2, gap-2, gck-4, gei-4, gid-2, gldi-7, gpb-1, grdn-1, hbl-1, hda-4, his-71, hlb-1, hlh-30, hmr-1, hst-3.2, ina-1, jac-1, jmjd-3.1, jph-1, kal-1, klc-2, klp-20, kpc-1,
lad-2, lam-1, lam-2, ldb-1, let-526, lgl-1, lin-17, lin-59, lrch-1, mab-20, madd-2, magi-1, mapk-15, marc-4, mec-8, mel-11, mig-10, mig-15, mig-6, myrf-2, nab-1, nhr-25, nhr-3, nsy-1, nsy-4,
pac-1, pha-4, pkn-1, plx-1, plx-2, pmk-3, pop-1, pros-1, pry-1, ptp-3, ptrn-1, R09E10.5, rgl-1, rhgf-2, rin-1, rpm-1, rrc-1, sad-1, sam-10, sax-3, sdn-1, sdpn-1, sec-16A.2, set-16, shn-1,
slo-1, sma-1, sma-9, smp-1, snf-1, snx-27, sor-1, spc-1, sqt-3, src-1, stn-1, sup-12, sup-26, sup-37, syd-1, syd-2, syg-1, syg-2, ten-1, tln-1, toca-1, tol-1, tsp-14, ttx-1, tub-2,
twk-11, uig-1, unc-112, unc-115, unc-129, unc-33, unc-34, unc-44, unc-5, unc-51, unc-53, unc-6, unc-70, unc-73, unc-83, unc-84, vab-1, vab-3, vav-1, vps-50, Y67D8C.9, zag-1, zfh-2, zfp-1, zoo-1
